RRBP1
Homo sapiens, miEAA, miRTarBase mature

microRNAs (6):
hsa-let-7b-5p hsa-miR-34a-5p hsa-miR-331-3p hsa-miR-335-5p hsa-miR-92a-3p hsa-miR-1-3p
